# Pasteurellaceae Infections

Organism: Rattus norvegicus
Source: Rat Genome Database disease ontology annotations
Evidence codes: ISO sequence orthology

Infections with bacteria of the family PASTEURELLACEAE.

Genes annotated directly (3):
- Cp (ceruloplasmin): ISO from CTD PMID:16755360
- Crp (C-reactive protein): ISO from CTD PMID:16755360
- Hp (haptoglobin): ISO from CTD PMID:16755360

Further genes annotated to more specific terms (18):
- Il17f (interleukin 17F)
- Fcgr2a (Fc gamma receptor 2A)
- Lcn2 (lipocalin 2)
- Il17a (interleukin 17A)
- Sting1 (stimulator of interferon response cGAMP interactor 1)
- Muc5b (mucin 5B, oligomeric mucus/gel-forming)
- Mbl2 (mannose binding lectin 2)
- Defb1 (defensin beta 1)
- Tap2 (transporter 2, ATP binding cassette subfamily B member)
- Mucl3 (mucin like 3)
- Cxcl3 (C-X-C motif chemokine ligand 3)
- Irak3 (interleukin-1 receptor-associated kinase 3)
- Cxcl1 (C-X-C motif chemokine ligand 1)
- Cd163 (CD163 molecule)
- Muc5ac (mucin 5AC, oligomeric mucus/gel-forming)
- Mir21 (microRNA 21)
- Il6 (interleukin 6)
- Ptpn11 (protein tyrosine phosphatase, non-receptor type 11)

Identifier: DOID:9008746
Synonyms: Pasteurellaceae Infection
Parent terms: is a Gram-Negative Bacterial Infections
Child terms with annotated genes: pasteurellosis (1); Haemophilus Infections (16); Actinobacillus Infections (2)
